Organism: Homo sapiens
Source: DSigDB
Evidence: PubChem bioassay activity

Targets (3):
- CYP2C19 (cytochrome P450 family 2 subfamily C member 19): Potency 6.3096 uM
- CYP2D6 (cytochrome P450 family 2 subfamily D member 6 (gene/pseudogene)): Potency 1.9953 uM
- TSHR (thyroid stimulating hormone receptor): Potency 0.0013 uM

Compound: formoterol
